# basal ganglia calcification

Organism: Xenopus laevis
Source: Alliance of Genome Resources disease annotations
Evidence codes: IEA electronic annotation

A basal ganglia disease characterized by the presence of abnormal calcium deposits of unknown cause in the brain; has symptom dementia, psychosis, mood swings and loss of acquired motor skills.

Associated genes (17):
- cmpk2.L (cytidine monophosphate (UMP-CMP) kinase 2, mitochondrial L homeolog): implicated via orthology, IEA based on CMPK2 (Hsa)
- cmpk2.S (cytidine monophosphate (UMP-CMP) kinase 2, mitochondrial S homeolog): implicated via orthology, IEA based on CMPK2 (Hsa)
- jam2.L (junctional adhesion molecule 2 L homeolog): implicated via orthology, IEA based on JAM2 (Hsa)
- jam2.S (junctional adhesion molecule 2 S homeolog): implicated via orthology, IEA based on JAM2 (Hsa)
- myorg.L (myogenesis regulating glycosidase L homeolog): implicated via orthology, IEA based on MYORG (Hsa)
- myorg.S (myogenesis regulating glycosidase S homeolog): implicated via orthology, IEA based on MYORG (Hsa)
- naa60.L (N(alpha)-acetyltransferase 60, NatF catalytic subunit L homeolog): implicated via orthology, IEA based on NAA60 (Hsa)
- naa60.S (N(alpha)-acetyltransferase 60, NatF catalytic subunit S homeolog): implicated via orthology, IEA based on NAA60 (Hsa)
- pdgfb.L (platelet derived growth factor subunit B L homeolog): implicated via orthology, IEA based on PDGFB (Hsa)
- pdgfb.S (platelet derived growth factor subunit B S homeolog): implicated via orthology, IEA based on PDGFB (Hsa)
- pdgfrb.S (platelet-derived growth factor receptor, beta polypeptide S homeolog): implicated via orthology, IEA based on PDGFRB (Hsa)
- rrp12.L (ribosomal RNA processing 12 homolog L homeolog): implicated via orthology, IEA based on RRP12 (Hsa)
- rrp12.S (ribosomal RNA processing 12 homolog S homeolog): implicated via orthology, IEA based on RRP12 (Hsa)
- slc20a2.L (solute carrier family 20 (phosphate transporter), member 2 L homeolog): implicated via orthology, IEA based on SLC20A2 (Hsa)
- slc20a2.S (solute carrier family 20 (phosphate transporter), member 2 S homeolog): implicated via orthology, IEA based on SLC20A2 (Hsa)
- xpr1.L (xenotropic and polytropic retrovirus receptor 1 L homeolog): implicated via orthology, IEA based on XPR1 (Hsa)
- xpr1.S (xenotropic and polytropic retrovirus receptor 1 S homeolog): implicated via orthology, IEA based on XPR1 (Hsa)

Further genes annotated to more specific terms (8):
- adar.S (adenosine deaminase, RNA-specific S homeolog)
- ifih1.L (interferon induced, with helicase C domain 1 L homeolog)
- lsm11.S (LSM11, U7 small nuclear RNA associated S homeolog)
- rnaseh2a.L (ribonuclease H2 subunit A L homeolog)
- rnaseh2b.L (ribonuclease H2 subunit B L homeolog)
- rnaseh2c.L (ribonuclease H2 subunit C L homeolog)
- samhd1.L (SAM domain and HD domain 1 L homeolog)
- samhd1.S (SAM domain and HD domain 1 S homeolog)

Identifier: DOID:0060230
Synonyms: Fahr disease
Parent terms: is a calcinosis; is a basal ganglia disease
Child terms with annotated genes: Aicardi-Goutieres syndrome (8)
